stomatodeum ectoderm
Mus musculus, Alliance of Genome Resources curated wild-type expression

Identifier: EMAPA:16575
Parent terms: part of stomatodeum; part of oral region ectoderm
Child terms with annotated genes: Rathke's pouch (130)
Aspect: anatomical structure

Genes expressed here (4):
- Foxe1 (forkhead box E1): (TS15, RNA in situ) PMID:9214635
- Fzd5 (frizzled class receptor 5): (TS14, RNA in situ) PMID:18489003
- Pitx2 (paired-like homeodomain transcription factor 2): (TS15, RNA in situ) PMID:9541211
- Wnt7b (WNT family member 7B): (TS13, RNA in situ) PMID:10781055

Further genes annotated to more specific terms (127):
- Id1 (inhibitor of DNA binding 1, HLH protein)
- Wnt5a (WNT family member 5A)
- Cdkn1a (cyclin dependent kinase inhibitor 1A)
- Rybp (RING1 and YY1 binding protein)
- Wnt11 (WNT family member 11)
- Pknox2 (Pbx/knotted 1 homeobox 2)
- Pdgfa (platelet derived growth factor, alpha)
- Lhx3 (LIM homeobox protein 3)
- Rflnb (refilin B)
- Igfbp5 (insulin-like growth factor binding protein 5)
- Sned1 (sushi, nidogen and EGF-like domains 1)
- Lama1 (laminin, alpha 1)
- Bmp7 (bone morphogenetic protein 7)
- Mmp9 (matrix metallopeptidase 9)
- Msx1 (msh homeobox 1)
- Hesx1 (homeobox gene expressed in ES cells)
- Mmut (methylmalonyl-Coenzyme A mutase)
- Rai1 (retinoic acid induced 1)
- Rdh1 (retinol dehydrogenase 1 (all trans))
- Mki67 (antigen identified by monoclonal antibody Ki 67)
- Atrx (ATRX, chromatin remodeler)
- Plagl1 (pleiomorphic adenoma gene-like 1)
- Pou3f4 (POU domain, class 3, transcription factor 4)
- Zeb1 (zinc finger E-box binding homeobox 1)
- Sox2 (SRY (sex determining region Y)-box 2)
- Barx2 (BarH-like homeobox 2)
- App (amyloid beta precursor protein)
- Nnat (neuronatin)
- Plag1 (pleiomorphic adenoma gene 1)
- Rdh5 (retinol dehydrogenase 5)
- Foxc2 (forkhead box C2)
- Id3 (inhibitor of DNA binding 3)
- Fzd6 (frizzled class receptor 6)
- Tbx3 (T-box 3)
- Six1 (sine oculis-related homeobox 1)
- Dync1i2 (dynein cytoplasmic 1 intermediate chain 2)
- Igf2 (insulin-like growth factor 2)
- Scube3 (signal peptide, CUB domain, EGF-like 3)
- Tle1 (transducin-like enhancer of split 1)
- Dact1 (dishevelled-binding antagonist of beta-catenin 1)
- Ptprm (protein tyrosine phosphatase receptor type M)
- Cdc45 (cell division cycle 45)
- Dusp6 (dual specificity phosphatase 6)
- Ptch1 (patched 1)
- Map3k5 (mitogen-activated protein kinase kinase kinase 5)
- Fut4 (fucosyltransferase 4)
- Notch2 (notch 2)
- Magel2 (MAGE family member L2)
- Jag1 (jagged 1)
- Aff1 (AF4/FMR2 family, member 1)
- Shh (sonic hedgehog signaling molecule)
- Gpr50 (G-protein-coupled receptor 50)
- Smad1 (SMAD family member 1)
- Mir205hg (Mir205 host gene)
- Casp3 (caspase 3)
- Kirrel3 (kirre like nephrin family adhesion molecule 3)
- Hdac3 (histone deacetylase 3)
- Nedd9 (neural precursor cell expressed, developmentally down-regulated gene 9)
- Lamb1 (laminin B1)
- Crabp2 (cellular retinoic acid binding protein II)
- Cga (glycoprotein hormones, alpha subunit)
- Sp4 (trans-acting transcription factor 4)
- Tacc1 (transforming, acidic coiled-coil containing protein 1)
- Spry4 (sprouty RTK signaling antagonist 4)
- En2 (engrailed 2)
- Mmaa (methylmalonic aciduria (cobalamin deficiency) type A)
- Gli3 (GLI-Kruppel family member GLI3)
- Gap43 (growth associated protein 43)
- Eya1 (EYA transcriptional coactivator and phosphatase 1)
- Col2a1 (collagen, type II, alpha 1)
- Dag1 (dystroglycan 1)
- Plagl2 (pleiomorphic adenoma gene-like 2)
- Necab2 (N-terminal EF-hand calcium binding protein 2)
- Ccne1 (cyclin E1)
- Gpc4 (glypican 4)
- Zfp24 (zinc finger protein 24)
- Pclaf (PCNA clamp associated factor)
- Mdk (midkine)
- Gtf2ird1 (general transcription factor II I repeat domain-containing 1)
- Adamts9 (ADAM metallopeptidase with thrombospondin type 1 motif 9)
- Eya2 (EYA transcriptional coactivator and phosphatase 2)
- Rb1 (RB transcriptional corepressor 1)
- Id2 (inhibitor of DNA binding 2)
- Fn1 (fibronectin 1)
- Otx2 (orthodenticle homeobox 2)
- Ccnd2 (cyclin D2)
- Wnt16 (WNT family member 16)
- Calb1 (calbindin 1)
- Hdac8 (histone deacetylase 8)
- Prop1 (paired like homeodomain factor 1)
- Meg3 (maternally expressed 3)
- Pitx1 (paired-like homeodomain transcription factor 1)
- Vgll2 (vestigial like family member 2)
- Cxcr4 (C-X-C motif chemokine receptor 4)
- Hs6st2 (heparan sulfate 6-O-sulfotransferase 2)
- Six3 (sine oculis-related homeobox 3)
- Hes1 (hes family bHLH transcription factor 1)
- Hs6st1 (heparan sulfate 6-O-sulfotransferase 1)
- Rarb (retinoic acid receptor, beta)
- Rbp1 (retinol binding protein 1, cellular)
- Hmga1 (high mobility group AT-hook 1)
- Fgfr2 (fibroblast growth factor receptor 2)
- Prkce (protein kinase C, epsilon)
- Tead3 (TEA domain family member 3)
- Gli2 (GLI-Kruppel family member GLI2)
- Rspo4 (R-spondin 4)
- Mmab (methylmalonic aciduria (cobalamin deficiency) cblB type homolog (human))
- Bmpr1a (bone morphogenetic protein receptor, type 1A)
- Acvr1 (activin A receptor, type 1)
- Esrp1 (epithelial splicing regulatory protein 1)
- Bmp4 (bone morphogenetic protein 4)
- Gpha2 (glycoprotein hormone alpha 2)
- Pax6 (paired box 6)
- Gnao1 (guanine nucleotide binding protein, alpha O)
- Ess2 (ess-2 splicing factor)
- Gli1 (GLI-Kruppel family member GLI1)
- Isl1 (ISL1 transcription factor, LIM/homeodomain)
- Eda (ectodysplasin-A)
- Lhx4 (LIM homeobox protein 4)
- Lef1 (lymphoid enhancer binding factor 1)
- Lmo4 (LIM domain only 4)
- Six2 (sine oculis-related homeobox 2)
- Rara (retinoic acid receptor, alpha)
- Dtna (dystrobrevin alpha)
- Cdkn1c (cyclin dependent kinase inhibitor 1C)
- Six6 (sine oculis-related homeobox 6)
- Cyp11a1 (cytochrome P450, family 11, subfamily a, polypeptide 1)
